Organism: Rattus norvegicus
Source: miEAA, GO Annotations indirect mature

microRNAs (3):
rno-miR-134-5p, rno-miR-141-3p, rno-miR-450a-5p

microRNA set: cytoplasmic stress granule (GO:0010494)
